Organism: Macaca mulatta
Source: Gene Ontology annotations
Aspect: molecular function
Evidence codes: IBA biological aspect of ancestor; IEA electronic annotation

Genes annotated directly (1):
- SLC25A17 (solute carrier family 25 member 17): enables, IEA; IBA

GO term: FMN transmembrane transporter activity
Enables the directed movement of flavine mononucleotide (FMN) from one side of a membrane to the other.
Identifier: GO:0044610
Synonyms: flavine mononucleotide transmembrane transporter activity
Parent terms: is a nucleotide transmembrane transporter activity; is a carbohydrate derivative transmembrane transporter activity
